mitochondrial DNA depletion syndrome 12b
Rattus norvegicus, Rat Genome Database disease ontology annotations

A mitochondrial DNA depletion syndrome that is characterized by childhood onset of slowly progressive hypertrophic cardiomyopathy and generalized skeletal myopathy resulting in exercise intolerance, muscle weakness, and atrophy, and has material basis in autosomal recessive inheritance of homozygous or compound heterozygous mutation in the the solute carrier family 25 member 4 on chromosome 4q35.

Identifier: DOID:0080335
Synonyms: autosomal recessive mitochondrial DNA depletion syndrome-12B; mitochondrial DNA depletion syndrome 12B (cardiomyopathic type) AR; mitochondrial DNA depletion syndrome 12B (cardiomyopathic type), autosomal recessive; MTDPS12B
Parent terms: is a cardiomyopathy; is a autosomal recessive disease; is a mitochondrial DNA depletion syndrome; is a mitochondrial myopathy
Evidence codes: ISO sequence orthology

Genes annotated directly (1):
- Slc25a4 (solute carrier family 25 member 4): ISO from OMIM; ISO from ClinVar PMID:23401503
